GO term: glutamyl aminopeptidase activity
Species: Bos taurus
Database: Gene Ontology annotations
Description: Catalysis of the release of a N-terminal glutamate (and to a lesser extent aspartate) from a peptide.
Identifier: GO:0004230
Parent terms: is a aminopeptidase activity
Aspect: molecular function
Evidence codes: IEA electronic annotation; ISS sequence or structural similarity

Genes annotated directly (1):
- ENPEP (glutamyl aminopeptidase): enables, IEA; ISS
